Organism: Homo sapiens
Source: Alliance of Genome Resources disease annotations
Evidence codes: IDA direct assay; IEA electronic annotation; IEP expression pattern; IMP mutant phenotype

Associated genes (154):
- BNIP3: marker via orthology, IEA based on Bnip3 (Rno)
- GRIN3A: marker via orthology, IEA based on Grin3a (Rno)
- AK1 (adenylate kinase 1): marker via orthology, IEA based on Ak1 (Rno)
- HDAC5: marker via orthology, IEA based on Hdac5 (Rno)
- HSPA4: implicated via orthology, IEA based on Hspa4 (Rno)
- HAMP: marker via orthology, IEA based on Hamp (Rno)
- ARC: marker via orthology, IEA based on Arc (Rno)
- ACE2: marker via orthology, IEA based on Ace2 (Rno)
- MIR210: marker via orthology, IEA based on Mir210 (Rno)
- CRP: implicated, IDA PMID:15545914
- CALCA: marker via orthology, IEA based on Calca (Rno)
- BCAN: marker via orthology, IEA based on Bcan (Rno)
- NFE2L2: implicated via orthology, IEA based on Nfe2l2 (Rno)
- XRCC1: marker via orthology, IEA based on Xrcc1 (Rno)
- POLB: marker via orthology, IEA based on Polb (Rno)
- MAPK3: implicated via orthology, IEA based on Mapk3 (Rno)
- S100B: marker via orthology, IEA based on S100b (Rno)
- IL5: marker via orthology, IEA based on Il5 (Rno)
- BAD: implicated via orthology, IEA based on Bad (Rno)
- MTOR: implicated via orthology, IEA based on Mtor (Rno)
- GDNF: implicated via orthology, IEA based on Gdnf (Rno)
- MAG: implicated via orthology, IEA based on Mag (Rno)
- CXCR3: marker via orthology, IEA based on Cxcr3 (Rno)
- SHH: implicated, IDA PMID:22324418
- GRIN1: marker via orthology, IEA based on Grin1 (Rno)
- ERCC6: marker via orthology, IEA based on Ercc6 (Rno)
- EGR1: marker via orthology, IEA based on Egr1 (Rno)
- MMP9: marker via orthology, IEA based on Mmp9 (Rno)
- RBFOX3: marker via orthology, IEA based on Rbfox3 (Rno)
- IL1RN: implicated, IMP PMID:7790404
- EGR4: marker via orthology, IEA based on Egr4 (Rno)
- MT3: marker via orthology, IEA based on Mt3 (Rno)
- DYNLL1: marker via orthology, IEA based on Dynll1 (Rno)
- SLC12A2: marker, IEP PMID:27798271 | implicated via orthology, IEA based on Slc12a2 (Rno)
- SLPI: marker via orthology, IEA based on Slpi (Rno)
- APOE (apolipoprotein E): implicated via orthology, IEA based on Apoe (Rno)
- HDAC4: marker via orthology, IEA based on Hdac4 (Rno)
- CSF3 (colony stimulating factor 3): marker via orthology, IEA based on Csf3 (Rno) | implicated, IDA PMID:19298757
- RGMA: marker via orthology, IEA based on Rgma (Rno)
- TNFRSF1A: implicated via orthology, IEA based on Tnfrsf1a (Rno)
- TREM1: implicated via orthology, IEA based on Trem1 (Rno)
- NQO1: marker via orthology, IEA based on Nqo1 (Rno)
- IL4 (interleukin 4): marker via orthology, IEA based on Il4 (Rno)
- IL1B: marker via orthology, IEA based on Il1b (Rno)
- SIRT1: implicated via orthology, IEA based on Sirt1 (Rno)
- H19: marker via orthology, IEA based on H19 (Rno) | implicated via orthology, IEA based on H19 (Rno)
- GRIN2A: marker via orthology, IEA based on Grin2a (Rno)
- APAF1: marker via orthology, IEA based on Apaf1 (Rno)
- VEGFA: implicated via orthology, IEA based on Vegfa (Rno)
- HMGB1: marker via orthology, IEA based on Hmgb1 (Rno)
- NOX1: marker via orthology, IEA based on Nox1 (Rno)
- PLAT: marker via orthology, IEA based on Plat (Rno)
- EPHB2: marker via orthology, IEA based on Ephb2 (Rno)
- TH: marker via orthology, IEA based on Th (Rno)
- IRF4: marker via orthology, IEA based on Irf4 (Rno)
- GRIN3B: marker via orthology, IEA based on Grin3b (Rno)
- MIR140: marker via orthology, IEA based on Mir140 (Rno)
- EGR2: marker via orthology, IEA based on Egr2 (Rno)
- GHRL: implicated via orthology, IEA based on Ghrl (Rno)
- UPP1: marker via orthology, IEA based on Upp1 (Rno)
- ACE: implicated via orthology, IEA based on Ace (Rno)
- CASP6 (caspase 6): marker via orthology, IEA based on Casp6 (Rno)
- HPR (haptoglobin-related protein): marker via orthology, IEA based on Hp (Rno)
- MAPT: marker via orthology, IEA based on Mapt (Rno)
- NCAM1: implicated, IMP PMID:32962079 | implicated via orthology, IEA based on Ncam1 (Rno)
- EPO: implicated, IMP PMID:20547143; IDA PMID:20833153
- MIR29B1: implicated via orthology, IEA based on Mir29b1 (Rno)
- CASP9: marker via orthology, IEA based on Casp9 (Rno)
- OGG1: marker via orthology, IEA based on Ogg1 (Rno)
- FADD: marker via orthology, IEA based on Fadd (Rno)
- EPN1: marker via orthology, IEA based on Epn1 (Rno)
- PDGFRB: implicated via orthology, IEA based on Pdgfrb (Rno)
- NOD2: marker via orthology, IEA based on Nod2 (Rno)
- GCH1: marker via orthology, IEA based on Gch1 (Rno)
- GAP43: marker via orthology, IEA based on Gap43 (Rno)
- C3: marker via orthology, IEA based on C3 (Rno)
- NOS2 (nitric oxide synthase 2): marker via orthology, IEA based on Nos2 (Rno)
- NAMPT: implicated via orthology, IEA based on Nampt (Rno)
- PRKCG: marker, IEP PMID:14688616
- AP2B1: marker via orthology, IEA based on Ap2b1 (Rno)
- HMOX1: marker via orthology, IEA based on Hmox1 (Rno) | implicated, IMP PMID:20888632
- ALB: implicated, IDA PMID:22227456
- TGFB1 (transforming growth factor beta 1): marker via orthology, IEA based on Tgfb1 (Rno)
- GAPDH: implicated via orthology, IEA based on Gapdh (Rno)
- AQP4 (aquaporin 4): marker via orthology, IEA based on Aqp4 (Rno)
- CLDN5: marker via orthology, IEA based on Cldn5 (Rno)
- DNMT3A: implicated via orthology, IEA based on Dnmt3a (Rno)
- SLC2A1: marker via orthology, IEA based on Slc2a1 (Rno)
- PARK7: implicated, IDA PMID:17882163
- GLUL: marker via orthology, IEA based on Glul (Rno)
- MIR107: marker via orthology, IEA based on Mir107 (Rno)
- HP: marker via orthology, IEA based on Hp (Rno)
- NAE1 (NEDD8 activating enzyme E1 subunit 1): marker via orthology, IEA based on Nae1 (Rno)
- IREB2 (iron responsive element binding protein 2): marker via orthology, IEA based on Ireb2 (Rno)
- MAPK1: implicated via orthology, IEA based on Mapk1 (Rno)
- EPCAM: marker via orthology, IEA based on Epcam (Rno)
- GRIN2B: marker via orthology, IEA based on Grin2b (Rno)
- BAX: marker via orthology, IEA based on Bax (Rno)
- TLR4: marker via orthology, IEA based on Tlr4 (Rno)
- BECN1: implicated via orthology, IEA based on Becn1 (Rno)
- BNIP3L: marker via orthology, IEA based on Bnip3l (Rno)
- RUNX1: implicated via orthology, IEA based on Runx1 (Rno)
- GRPEL1: marker via orthology, IEA based on Grpel1 (Rno)
- ELANE: implicated via orthology, IEA based on Elane (Rno)
- IL13: marker via orthology, IEA based on Il13 (Rno)
- PARP1 (poly(ADP-ribose) polymerase 1): marker via orthology, IEA based on Parp1 (Rno)
- FGF2: marker via orthology, IEA based on Fgf2 (Rno)
- PTPRZ1: marker via orthology, IEA based on Ptprz1 (Rno)
- NRG1: implicated, IDA PMID:30206770; IDA PMID:20691195
- SOD1: implicated via orthology, IEA based on Sod1 (Rno)
- IL6: marker via orthology, IEA based on Il6 (Rno)
- SNAP91: marker via orthology, IEA based on Snap91 (Rno)
- SMO: implicated via orthology, IEA based on Smo (Rno)
- ABCC8: implicated via orthology, IEA based on Abcc8 (Rno)
- NGF: implicated via orthology, IEA based on Ngf (Rno)
- GHSR: implicated via orthology, IEA based on Ghsr (Rno)
- SLC1A2: marker via orthology, IEA based on Slc1a2 (Rno)
- BCL2 (BCL2 apoptosis regulator): marker via orthology, IEA based on Bcl2 (Rno)
- GSK3B: implicated via orthology, IEA based on Gsk3b (Rno)
- AIFM1: marker via orthology, IEA based on Aifm1 (Rno)
- APP: marker via orthology, IEA based on App (Rno)
- CRTC1: marker via orthology, IEA based on Crtc1 (Rno)
- EIF2S1: implicated via orthology, IEA based on Eif2s1 (Rno)
- F12: implicated, IDA PMID:16533887
- NGFR: implicated via orthology, IEA based on Ngfr (Rno)
- C1QTNF6: marker via orthology, IEA based on C1qtnf6 (Rno)
- CAMK2A: marker via orthology, IEA based on Camk2a (Rno)
- NTRK2: marker via orthology, IEA based on Ntrk2 (Rno)
- CRH: marker via orthology, IEA based on Crh (Rno)
- HTRA2: marker via orthology, IEA based on Htra2 (Rno)
- NFKBIA (NFKB inhibitor alpha): marker via orthology, IEA based on Nfkbia (Rno)
- SERPINE1 (serpin family E member 1): marker via orthology, IEA based on Serpine1 (Rno)
- DICER1: marker via orthology, IEA based on Dicer1 (Rno)
- RPL28: marker via orthology, IEA based on Rpl28 (Rno)
- HDAC9: marker via orthology, IEA based on Hdac9 (Rno)
- KCNN4: implicated via orthology, IEA based on Kcnn4 (Rno)
- CASP3: marker via orthology, IEA based on Casp3 (Rno)
- BDNF (brain derived neurotrophic factor): marker via orthology, IEA based on Bdnf (Rno)
- CXCL10: implicated, IDA PMID:10825390
- AGER: marker via orthology, IEA based on Ager (Rno)
- TNF: marker via orthology, IEA based on Tnf (Rno) | implicated via orthology, IEA based on Tnf (Rno)
- CD86: marker via orthology, IEA based on Cd86 (Rno)
- HIF1A: implicated via orthology, IEA based on Hif1a (Rno)
- SLC9A1: implicated via orthology, IEA based on Slc9a1 (Rno)
- HAS2 (hyaluronan synthase 2): marker via orthology, IEA based on Has2 (Rno)
- PDGFRA: implicated via orthology, IEA based on Pdgfra (Rno)
- HVCN1: implicated via orthology, IEA based on Hvcn1 (Rno)
- CREB1: implicated via orthology, IEA based on Creb1 (Rno)
- SERPINF1: implicated via orthology, IEA based on Serpinf1 (Rno)
- AGT: marker via orthology, IEA based on Agt (Rno)
- PAWR (pro-apoptotic WT1 regulator): marker via orthology, IEA based on Pawr (Rno)
- CYP2E1: marker via orthology, IEA based on Cyp2e1 (Rno)
- LIG3: marker via orthology, IEA based on Lig3 (Rno)
- TLR2: marker via orthology, IEA based on Tlr2 (Rno)

Disease: middle cerebral artery infarction
NECROSIS occurring in the MIDDLE CEREBRAL ARTERY distribution system which brings blood to the entire lateral aspects of each CEREBRAL HEMISPHERE. Clinical signs include impaired cognition; APHASIA; AGRAPHIA; weak and numbness in the face and arms, contralaterally or bilaterally depending on the infarction.
Identifier: DOID:3525
Synonyms: cerebral infarction, middle cerebral artery; Left Middle Cerebral Artery Infarction; MCA Infarction; MCAO; Middle Cerebral Artery Circulation Infarction; Middle Cerebral Artery Embolic Infarction
Parent terms: is a cerebral infarction; is a cerebral arterial disease
